Organism: Danio rerio
Source: Gene Ontology annotations
Aspect: biological process
Evidence codes: ISS sequence or structural similarity

Genes annotated directly (1):
- tle3a (TLE family member 3, transcriptional corepressor a): involved in, ISS

GO term: white fat cell differentiation
The process in which a relatively unspecialized cell acquires specialized features of a white adipocyte, an animal connective tissue cell involved in energy storage. White adipocytes have cytoplasmic lipids arranged in a unique vacuole.
Identifier: GO:0050872
Synonyms: white adipocyte cell differentiation; white adipocyte differentiation
Parent terms: is a fat cell differentiation
